Organism: Homo sapiens
Source: Human Phenotype Ontology gene annotations

Genes with this phenotype in their diseases (103):
- SLC37A4 (solute carrier family 37 member 4): glycogen storage disease Ib (OMIM:232220, 1/1); Glycogen storage disease due to glucose-6-phosphatase deficiency type Ib (ORPHA:79259, frequent)
- SLC35A1 (solute carrier family 35 member A1): SLC35A1-congenital disorder of glycosylation (OMIM:603585)
- EFL1 (elongation factor like GTPase 1): Shwachman-Diamond syndrome (ORPHA:811, occasional)
- DNAJC21 (DnaJ heat shock protein family (Hsp40) member C21): Shwachman-Diamond syndrome (ORPHA:811, occasional)
- STIM1 (stromal interaction molecule 1): combined immunodeficiency due to STIM1 deficiency (OMIM:612783, 3/3)
- MYH6 (myosin heavy chain 6): Atrial septal defect, ostium secundum type (ORPHA:99103, very rare)
- TNFRSF13C (TNF receptor superfamily member 13C): immunodeficiency, common variable, 2 (OMIM:240500); immunodeficiency, common variable, 4 (OMIM:613494)
- NHEJ1 (non-homologous end joining factor 1): Cernunnos-XLF deficiency (ORPHA:169079, occasional); Cernunnos-XLF deficiency (OMIM:611291, 4/4)
- CD40LG (CD40 ligand): hyper-IgM syndrome type 1 (OMIM:308230)
- DCLRE1C (DNA cross-link repair 1C): T-B-NK+ severe combined immunodeficiency due to DCLRE1C deficiency (ORPHA:275, frequent); Omenn syndrome (OMIM:603554, 1/1)
- TLL1 (tolloid like 1): Atrial septal defect, ostium secundum type (ORPHA:99103, very rare)
- CR2 (complement C3d receptor 2): immunodeficiency, common variable, 2 (OMIM:240500)
- RAG2 (recombination activating 2): T-B-NK+  severe combined immunodeficiency due to complete RAG1/2 deficiency (ORPHA:331206, frequent); Omenn syndrome (OMIM:603554, 1/1)
- IGHG2 (immunoglobulin heavy constant gamma 2 (G2m marker)): Recurrent infections associated with rare immunoglobulin isotypes deficiency (ORPHA:183675, frequent)
- HBB (hemoglobin subunit beta): sickle cell disease (OMIM:603903)
- ZAP70 (zeta chain of T cell receptor associated protein kinase 70): Combined immunodeficiency due to ZAP70 deficiency (ORPHA:911, very frequent)
- TBX20 (T-box transcription factor 20): Atrial septal defect, ostium secundum type (ORPHA:99103, very rare)
- RFX5 (regulatory factor X5): Immunodeficiency by defective expression of MHC class II (ORPHA:572, frequent)
- DMRT2 (doublesex and mab-3 related transcription factor 2): spondylocostal dysostosis 7 (OMIM:621523, 1/1)
- PIK3CD (phosphatidylinositol-4,5-bisphosphate 3-kinase catalytic subunit delta): Combined immunodeficiency with facio-oculo-skeletal anomalies (ORPHA:221139, frequent)
- RAG1 (recombination activating 1): T-B-NK+  severe combined immunodeficiency due to complete RAG1/2 deficiency (ORPHA:331206, frequent); Omenn syndrome (OMIM:603554, 1/1)
- FOXN1 (forkhead box N1): T-cell immunodeficiency with thymic aplasia (ORPHA:83471, frequent)
- LYST (lysosomal trafficking regulator): Chédiak-Higashi syndrome (ORPHA:167, very frequent)
- IKBKG (inhibitor of nuclear factor kappa B kinase regulatory subunit gamma): immunodeficiency 33 (OMIM:300636, 2/2); ectodermal dysplasia and immunodeficiency 1 (OMIM:300291, 7/7); Hypohidrotic ectodermal dysplasia with immunodeficiency (ORPHA:98813, very frequent)
- SLC7A7 (solute carrier family 7 member 7): Lysinuric protein intolerance (ORPHA:470, very rare)
- ANTXR2 (ANTXR cell adhesion molecule 2): Infantile systemic hyalinosis (ORPHA:2176, very frequent)
- FLT3LG (fms related receptor tyrosine kinase 3 ligand): immunodeficiency 125 (OMIM:620926, 3/3)
- GATA4 (GATA binding protein 4): Atrial septal defect, ostium secundum type (ORPHA:99103, very rare)
- C3 (complement C3): complement component 3 deficiency (OMIM:613779, 1/1)
- FERMT3 (FERM domain containing kindlin 3): leukocyte adhesion deficiency 3 (OMIM:612840, frequent)
- MAN2B1 (mannosidase alpha class 2B member 1): alpha-mannosidosis (OMIM:248500)
- ITGB2 (integrin subunit beta 2): leukocyte adhesion deficiency 1 (OMIM:116920, 1/1)
- IL2RG (interleukin 2 receptor subunit gamma): T-B+NK- severe combined immunodeficiency due to gamma chain deficiency (ORPHA:276, frequent)
- ACTC1 (actin alpha cardiac muscle 1): Atrial septal defect, ostium secundum type (ORPHA:99103, very rare)
- RBCK1 (RANBP2-type and C3HC4-type zinc finger containing 1): polyglucosan body myopathy 1 with or without immunodeficiency (OMIM:615895, 2/3)
- CEBPE (CCAAT enhancer binding protein epsilon): specific granule deficiency 1 (OMIM:245480, 11/11)
- UNG (uracil DNA glycosylase): hyper-IgM syndrome type 5 (OMIM:608106, 3/3)
- CFH (complement factor H): complement factor H deficiency (OMIM:609814)
- SAMD9 (sterile alpha motif domain containing 9): MIRAGE syndrome (OMIM:617053, 10/11)
- GFI1 (growth factor independent 1 transcriptional repressor): Autosomal dominant severe congenital neutropenia (ORPHA:486, very frequent)
- BTK (Bruton tyrosine kinase): isolated growth hormone deficiency type III (OMIM:307200)
- ICOS (inducible T cell costimulator): immunodeficiency, common variable, 2 (OMIM:240500); immunodeficiency, common variable, 1 (OMIM:607594, 4/4)
- SLC39A7 (solute carrier family 39 member 7): agammaglobulinemia 9, autosomal recessive (OMIM:619693, 6/6)
- TNFRSF13B (TNF receptor superfamily member 13B): immunodeficiency, common variable, 2 (OMIM:240500)
- PGM3 (phosphoglucomutase 3): PGM3-CDG (ORPHA:443811, frequent)
- CFD (complement factor D): recurrent Neisseria infections due to factor D deficiency (OMIM:613912, 1/1)
- HAX1 (HCLS1 associated protein X-1): Kostmann syndrome (OMIM:610738, 6/6)
- IKZF1 (IKAROS family zinc finger 1): pancytopenia due to IKZF1 mutations (OMIM:616873)
- MYD88 (MYD88 innate immune signal transduction adaptor): Transient predisposition to invasive pyogenic bacterial infection (ORPHA:70592, very frequent)
- EPG5 (ectopic P-granules 5 autophagy tethering factor): Vici syndrome (OMIM:242840)
- CXCR4 (C-X-C motif chemokine receptor 4): WHIM syndrome 1 (OMIM:193670); WHIM syndrome (ORPHA:51636, frequent)
- SRP19 (signal recognition particle 19): Autosomal dominant severe congenital neutropenia (ORPHA:486, very frequent)
- DNASE1L3 (deoxyribonuclease 1L3): Hypocomplementemic urticarial vasculitis (ORPHA:36412, occasional)
- IRAK4 (interleukin 1 receptor associated kinase 4): Transient predisposition to invasive pyogenic bacterial infection (ORPHA:70592, very frequent)
- JAGN1 (jagunal vesicle mediated transporter 1): autosomal recessive severe congenital neutropenia due to JAGN1 deficiency (OMIM:616022)
- G6PC3 (glucose-6-phosphatase catalytic subunit 3): autosomal recessive severe congenital neutropenia due to G6PC3 deficiency (OMIM:612541)
- DOCK8 (dedicator of cytokinesis 8): combined immunodeficiency due to DOCK8 deficiency (OMIM:243700, 11/11)
- TCIRG1 (T cell immune regulator 1, ATPase H+ transporting V0 subunit a3): Autosomal dominant severe congenital neutropenia (ORPHA:486, very frequent)
- SH3KBP1 (SH3 domain containing kinase binding protein 1): immunodeficiency 61 (OMIM:300310, 2/2)
- KNSTRN (kinetochore localized astrin (SPAG5) binding protein): Combined immunodeficiency with facio-oculo-skeletal anomalies (ORPHA:221139, frequent)
- MAP3K14 (mitogen-activated protein kinase kinase kinase 14): immunodeficiency 112 (OMIM:620449, 2/3)
- AP3B1 (adaptor related protein complex 3 subunit beta 1): Hermansky-Pudlak syndrome 2 (OMIM:608233, 1/1)
- IGKC (immunoglobulin kappa constant): Recurrent infections associated with rare immunoglobulin isotypes deficiency (ORPHA:183675, frequent)
- CD40 (CD40 molecule): hyper-IgM syndrome type 3 (OMIM:606843)
- POMP (proteasome maturation protein): proteasome-associated autoinflammatory syndrome 2 (OMIM:618048, 2/2)
- RFXANK (regulatory factor X associated ankyrin containing protein): Immunodeficiency by defective expression of MHC class II (ORPHA:572, frequent)
- MBTPS2 (membrane bound transcription factor peptidase, site 2): Ichthyosis follicularis-alopecia-photophobia syndrome (ORPHA:2273, frequent)
- NKX2-5 (NK2 homeobox 5): Atrial septal defect, ostium secundum type (ORPHA:99103, very rare)
- AICDA (activation induced cytidine deaminase): hyper-IgM syndrome type 2 (OMIM:605258, 18/18)
- PNP (purine nucleoside phosphorylase): purine nucleoside phosphorylase deficiency (OMIM:613179)
- CD79A (CD79a molecule): agammaglobulinemia 3, autosomal recessive (OMIM:613501, 1/1)
- CD8A (CD8 subunit alpha): susceptibility to respiratory infections associated with CD8alpha chain mutation (OMIM:608957)
- TBCE (tubulin folding cofactor E): hypoparathyroidism-retardation-dysmorphism syndrome (OMIM:241410); autosomal recessive Kenny-Caffey syndrome (OMIM:244460)
- CD19 (CD19 molecule): immunodeficiency, common variable, 2 (OMIM:240500); immunodeficiency, common variable, 3 (OMIM:613493)
- ARPC5 (actin related protein 2/3 complex subunit 5): immunodeficiency 113 with autoimmunity and autoinflammation (OMIM:620565, 2/2)
- IGLL1 (immunoglobulin lambda like polypeptide 1): agammaglobulinemia 2, autosomal recessive (OMIM:613500)
- ELANE (elastase, neutrophil expressed): severe congenital neutropenia 1 (OMIM:202700); Autosomal dominant severe congenital neutropenia (ORPHA:486, very frequent)
- STK4 (serine/threonine kinase 4): combined immunodeficiency due to STK4 deficiency (OMIM:614868, 3/3)
- ATP6AP1 (ATPase H+ transporting accessory protein 1): immunodeficiency 47 (OMIM:300972, 11/11)
- GATA6 (GATA binding protein 6): Atrial septal defect, ostium secundum type (ORPHA:99103, very rare)
- MALT1 (MALT1 paracaspase): combined immunodeficiency due to MALT1 deficiency (OMIM:615468, 2/2)
- RAB27A (RAB27A, member RAS oncogene family): Griscelli syndrome type 2 (OMIM:607624)
- SBDS (SBDS ribosome maturation factor): Shwachman-Diamond syndrome (ORPHA:811, occasional)
- ADA (adenosine deaminase): severe combined immunodeficiency, autosomal recessive, T cell-negative, B cell-negative, NK cell-negative, due to adenosine deaminase deficiency (OMIM:102700)
- IL2RA (interleukin 2 receptor subunit alpha): immunodeficiency due to CD25 deficiency (OMIM:606367, 1/1)
- WAS (WASP actin nucleation promoting factor): X-linked severe congenital neutropenia (OMIM:300299, 6/6); X-linked severe congenital neutropenia (ORPHA:86788, very frequent)
- CD79B (CD79b molecule): agammaglobulinemia 6, autosomal recessive (OMIM:612692, 1/1)
- CLPB (ClpB family mitochondrial disaggregase): Autosomal dominant severe congenital neutropenia (ORPHA:486, very frequent)
- CD81 (CD81 molecule): immunodeficiency, common variable, 6 (OMIM:613496, 1/1)
- SMARCD2 (SWI/SNF related BAF chromatin remodeling complex subunit D2): specific granule deficiency 2 (OMIM:617475)
- CIITA (class II major histocompatibility complex transactivator): Immunodeficiency by defective expression of MHC class II (ORPHA:572, frequent); MHC class II deficiency (OMIM:209920)
- RFXAP (regulatory factor X associated protein): Immunodeficiency by defective expression of MHC class II (ORPHA:572, frequent)
- IGHM (immunoglobulin heavy constant mu): autosomal recessive agammaglobulinemia 1 (OMIM:601495)
- BLNK (B cell linker): agammaglobulinemia 4, autosomal recessive (OMIM:613502, 1/1)
- MS4A1 (membrane spanning 4-domains A1): immunodeficiency, common variable, 5 (OMIM:613495)
- NFKBIA (NFKB inhibitor alpha): Hypohidrotic ectodermal dysplasia with immunodeficiency (ORPHA:98813, very frequent)
- IKZF3 (IKAROS family zinc finger 3): immunodeficiency 84 (OMIM:619437, 2/3)
- CFB (complement factor B): complement factor b deficiency (OMIM:615561)
- PIK3R1 (phosphoinositide-3-kinase regulatory subunit 1): immunodeficiency 36 with lymphoproliferation (OMIM:616005, 4/4)
- RNF31 (ring finger protein 31): immunodeficiency 115 with autoinflammation (OMIM:620632, 1/1)
- POLD3 (DNA polymerase delta 3, accessory subunit): immunodeficiency 122 (OMIM:620869, 1/1)
- DEF6 (DEF6 guanine nucleotide exchange factor): immunodeficiency 87 and autoimmunity (OMIM:619573, 2/2)
- CITED2 (Cbp/p300 interacting transactivator with ED-rich tail 2): Atrial septal defect, ostium secundum type (ORPHA:99103, very rare)

Further genes annotated to more specific terms (122):
- ADAM17 (ADAM metallopeptidase domain 17)
- BRWD1 (bromodomain and WD repeat domain containing 1)
- C5 (complement C5)
- C6 (complement C6)
- C7 (complement C7)
- C8B (complement C8 beta chain)
- CARMIL2 (capping protein regulator and myosin 1 linker 2)
- CCDC39 (coiled-coil domain 39 molecular ruler complex subunit)
- CCDC40 (coiled-coil domain 40 molecular ruler complex subunit)
- CCNO (cyclin O)
- CEACAM3 (CEA cell adhesion molecule 3)
- CEACAM6 (CEA cell adhesion molecule 6)
- CFAP221 (cilia and flagella associated protein 221)
- CFAP298 (cilia and flagella associated protein 298)
- CFAP300 (cilia and flagella associated protein 300)
- CFAP74 (cilia and flagella associated protein 74)
- CFI (complement factor I)
- CFTR (CF transmembrane conductance regulator)
- CLCA4 (chloride channel accessory 4)
- CLXN (calaxin)
- CTSC (cathepsin C)
- CYBA (cytochrome b-245 alpha chain)
- CYBB (cytochrome b-245 beta chain)
- DAW1 (dynein assembly factor with WD repeats 1)
- DCTN4 (dynactin subunit 4)
- DNAAF1 (dynein axonemal assembly factor 1)
- DNAAF11 (dynein axonemal assembly factor 11)
- DNAAF19 (dynein axonemal assembly factor 19)
- DNAAF2 (dynein axonemal assembly factor 2)
- DNAAF3 (dynein axonemal assembly factor 3)
- DNAAF4 (dynein axonemal assembly factor 4)
- DNAAF5 (dynein axonemal assembly factor 5)
- DNAAF6 (dynein axonemal assembly factor 6)
- DNAH1 (dynein axonemal heavy chain 1)
- DNAH11 (dynein axonemal heavy chain 11)
- DNAH5 (dynein axonemal heavy chain 5)
- DNAH7 (dynein axonemal heavy chain 7)
- DNAH9 (dynein axonemal heavy chain 9)
- DNAI1 (dynein axonemal intermediate chain 1)
- DNAI2 (dynein axonemal intermediate chain 2)
- DNAJB13 (DnaJ heat shock protein family (Hsp40) member B13)
- DNAL1 (dynein axonemal light chain 1)
- DRC1 (dynein regulatory complex subunit 1)
- DRC2 (dynein regulatory complex subunit 2)
- DRC4 (dynein regulatory complex subunit 4)
- EDNRA (endothelin receptor type A)
- EPHB4 (EPH receptor B4)
- FCN3 (ficolin 3)
- FOXJ1 (forkhead box J1)
- GAS2L2 (growth arrest specific 2 like 2)
- GATA1 (GATA binding protein 1)
- GATA2 (GATA binding protein 2)
- GCLC (glutamate-cysteine ligase catalytic subunit)
- GJB2 (gap junction protein beta 2)
- GJB6 (gap junction protein beta 6)
- GPR35 (G protein-coupled receptor 35)
- GSTM3 (glutathione S-transferase mu 3)
- HFE (homeostatic iron regulator)
- HMOX1 (heme oxygenase 1)
- HYDIN (HYDIN axonemal central pair apparatus protein)
- IFNGR1 (interferon gamma receptor 1)
- IFNGR2 (interferon gamma receptor 2)
- IL10RA (interleukin 10 receptor subunit alpha)
- IL12RB1 (interleukin 12 receptor subunit beta 1)
- IL17RA (interleukin 17 receptor A)
- IRF1 (interferon regulatory factor 1)
- ISG15 (ISG15 ubiquitin like modifier)
- KCNN4 (potassium calcium-activated channel subfamily N member 4)
- LAMA3 (laminin subunit alpha 3)
- LAMB3 (laminin subunit beta 3)
- LAMC2 (laminin subunit gamma 2)
- LCP2 (lymphocyte cytosolic protein 2)
- LRRC56 (leucine rich repeat containing 56)
- MBL2 (mannose binding lectin 2)
- MCIDAS (multiciliate differentiation and DNA synthesis associated cell cycle protein)
- MIF (macrophage migration inhibitory factor)
- MST1 (macrophage stimulating 1)
- NCF1 (neutrophil cytosolic factor 1)
- NCF2 (neutrophil cytosolic factor 2)
- NEK10 (NIMA related kinase 10)
- NME5 (NME/NM23 family member 5)
- NME8 (NME/NM23 family member 8)
- NTRK1 (neurotrophic receptor tyrosine kinase 1)
- ODAD1 (outer dynein arm docking complex subunit 1)
- ODAD2 (outer dynein arm docking complex subunit 2)
- ODAD3 (outer dynein arm docking complex subunit 3)
- ODAD4 (outer dynein arm docking complex subunit 4)
- OFD1 (OFD1 centriole and centriolar satellite protein)
- OTULIN (OTU deubiquitinase with linear linkage specificity)
- PSEN1 (presenilin 1)
- PSENEN (presenilin enhancer, gamma-secretase subunit)
- RPGR (retinitis pigmentosa GTPase regulator)
- RSPH1 (radial spoke head component 1)
- RSPH3 (radial spoke head 3)
- RSPH4A (radial spoke head component 4A)
- RSPH9 (radial spoke head component 9)
- SCNN1A (sodium channel epithelial 1 subunit alpha)
- SCNN1B (sodium channel epithelial 1 subunit beta)
- SCNN1G (sodium channel epithelial 1 subunit gamma)
- SEC61A1 (SEC61 translocon subunit alpha 1)
- SEMA4D (semaphorin 4D)
- SERPINA1 (serpin family A member 1)
- SLC11A1 (solute carrier family 11 member 1)
- SLC26A9 (solute carrier family 26 member 9)
- SLC6A14 (solute carrier family 6 member 14)
- SLC9A3 (solute carrier family 9 member A3)
- SPAG1 (sperm associated antigen 1)
- SPEF2 (sperm flagellar and cilia associated 2)
- STAT1 (signal transducer and activator of transcription 1)
- STAT3 (signal transducer and activator of transcription 3)
- STK36 (serine/threonine kinase 36)
- STX1A (syntaxin 1A)
- TCF4 (transcription factor 4)
- TGFB1 (transforming growth factor beta 1)
- TOP2B (DNA topoisomerase II beta)
- TRAF3 (TNF receptor associated factor 3)
- TTC12 (tetratricopeptide repeat domain 12)
- TYK2 (tyrosine kinase 2)
- UBE2A (ubiquitin conjugating enzyme E2 A)
- UROD (uroporphyrinogen decarboxylase)
- UROS (uroporphyrinogen III synthase)
- ZMYND10 (zinc finger MYND-type containing 10)

Phenotype: Recurrent bacterial infections
Increased susceptibility to bacterial infections as manifested by recurrent episodes of bacterial infection.
Identifier: HP:0002718
Synonyms: Bacterial infections, recurrent; Frequent bacterial infections; Frequent pyogenic infections; Increased susceptibility to bacterial infections; Recurrent major bacterial infections; Recurrent pyogenic infections
Parent terms: is a Recurrent infections
Child terms with annotated genes: Recurrent bacterial skin infections (36); Recurrent gram-negative bacterial infections (37); Recurrent systemic pyogenic infections (5); Recurrent staphylococcal infections (37); Recurrent mycobacterial infections (66); Recurrent streptococcal infections (7)
